Disease: factor XIII deficiency
Species: Mus musculus
Database: Alliance of Genome Resources disease annotations
Description: A blood coagulation disease that is characterized by easy bleeding, has symptom prolonged umbilical cord bleeding, epistaxis, bleeding of the gums, menorrhagia, recurrent miscarriages, abnormal scar formation and wound healing, and hemarthrosis, and has material basis in autosomal recessive inheritance of mutation of the F13A1 or F13B gene, which encodes Factor XIII, formally known as fibrin stabilizing factor.
Identifier: DOID:2211
Synonyms: F13B-RELATED CONDITION; Factor XIII Deficiencies; factor XIII deficiency disease; hereditary factor XIII deficiency disease; Laki-Lorand factor deficiency
Parent terms: is a autosomal recessive disease; is a hemorrhagic disease; is a Inherited Blood Coagulation Disease; is a Coagulation Protein Disorders
Evidence codes: IEA electronic annotation; TAS traceable author statement

Associated genes (3):
- F13a1 (coagulation factor XIII, A1 subunit): implicated, TAS (F13a1<tm1Gdi>) PMID:12529747; TAS (F13a1<tm1Gdi>) PMID:12933578 | implicated via orthology, IEA based on F13A1 (Hsa)
- F13b (coagulation factor XIII, beta subunit): implicated via orthology, IEA based on F13B (Hsa)
- Lman1 (lectin, mannose-binding, 1): implicated via orthology, IEA based on LMAN1 (Hsa)
